ophthalmoplegia
Caenorhabditis elegans, Alliance of Genome Resources disease annotations

Paralysis of one or more of the ocular muscles due to disorders of the eye muscles, neuromuscular junction, supporting soft tissue, tendons, or innervation to the muscles.

Identifier: DOID:539
Synonyms: External Ophthalmoplegia; external ophthalmoplegias; extraocular muscle paralysis; eye movement paralysis; Internal Ophthalmoplegia; Internal Ophthalmoplegias
Parent terms: is a ocular motility disease; is a Paralysis
Child terms with annotated genes: Wieacker-Wolff syndrome (2); mitochondrial DNA depletion syndrome 11 (1); congenital fibrosis of the extraocular muscles (7); congenital myopathy 6 (5); congenital myopathy 1B (1); sensory ataxic neuropathy, dysarthria, and ophthalmoparesis (1); IVIC syndrome (1); distal arthrogryposis type 5 (1); chronic progressive external ophthalmoplegia (14); progressive supranuclear palsy (4)
Evidence codes: IEA electronic annotation

Associated genes (2):
- hlh-1 (Myoblast determination protein 1 homolog): implicated via orthology, IEA based on MYF5 (Hsa)
- kars-1 (Lysine--tRNA ligase): implicated via orthology, IEA based on KRS1 (Sce)

Further genes annotated to more specific terms (36):
- ant-1.1 (ADP/ATP translocase)
- ant-1.2 (ADP/ATP translocase)
- ant-1.3 (ADP/ATP translocase)
- ant-1.4 (ADP/ATP translocase)
- ben-1 (Tubulin beta chain)
- C27H6.9 (Mitochondrial genome maintenance exonuclease 1)
- C47E12.2 (ADP/ATP translocase)
- ceh-17 (Homeobox protein ceh-17)
- dna-2 (DNA replication ATP-dependent helicase/nuclease DNA2)
- F25B4.7 (ADP/ATP translocase)
- hmg-5 (HMG box-containing protein 5)
- klp-12 (Kinesin-like protein klp-12)
- mec-7 (Tubulin beta-1 chain)
- myo-1 (Myosin-1)
- myo-2 (Myosin-2)
- myo-3 (Myosin-3)
- myo-5 (MYOsin heavy chain structural genes)
- pezo-1 (Piezo-type mechanosensitive ion channel component 1)
- polg-1 (DNA-directed DNA polymerase)
- rnh-1.0 (Ribonuclease H1;ribonuclease H)
- rnr-1 (Ribonucleoside-diphosphate reductase large subunit)
- rnr-2 (Ribonucleoside-diphosphate reductase small chain)
- sek-1 (Dual specificity mitogen-activated protein kinase kinase sek-1)
- sem-4 (Spalt-like protein sem-4)
- sod-1 (Superoxide dismutase)
- sod-5 (Superoxide dismutase)
- tbb-1 (Tubulin beta chain)
- tbb-2 (Tubulin beta-2 chain)
- tbb-4 (Tubulin beta-4 chain)
- tdp-1 (Tar DNA-binding protein homolog 1)
- top-3A (DNA topoisomerase 3)
- twnk-1 (SF4 helicase domain-containing protein)
- unc-54 (Myosin-4)
- unc-68 (Ryanodine receptor)
- vab-23 (C4H2-type domain-containing protein)
- ZK930.2 (C4H2-type domain-containing protein)
